posterior lateral line neuromast primordium migration (GO:0048920)
Danio rerio, FishEnrichr library GO Biological Process GeneRIF Predicted zscore

Set type: genes predicted for the term from their co-expression with genes already linked to it

Genes (82):
ajuba akap12b akt2 alcamb amotl2a arf1 bmp2b cad carm1 cdx4 cemip2 cers2b crabp2a crabp2b ctnna1 cyp26a1 dld dlx2a dlx3b dlx5a dvl2 ednraa efnb2b elavl1a ephb4b
etv4 fbl fgfr1a foxc1a frem1b fzd2 fzd7a gar1 gli2a gpc4 greb1 gsc her1 hes1 hmcn2 id1 igf2bp1 inppl1a ism1 jam3b krt8 lama1 lamb1a meox1 metap2b
msgn1 net1 nog1 nolc1 nucleolin pard6gb plod1a prpf8 rarab rbm24a ror2 ryk sae1 sec31a selenon septin9a six1b slc16a1b smarca4a smo snai1a ssrp1a sulf1 tfap2a tfap2c
utp25 vangl2 wls wnt5b yap1 ybx1 zbtb16a
